Disease: autosomal recessive intellectual developmental disorder 84
Species: Rattus norvegicus
Database: Rat Genome Database disease ontology annotations
Description: An autosomal recessive intellectual developmental disorder that is characterized by developmental delay, short stature, and dysmorphic facial features and that has material basis in homozygous mutation in the SGSM3 gene on chromosome 22q13.1.
Identifier: DOID:0061387
Synonyms: MRT84
Parent terms: is a autosomal recessive intellectual developmental disorder
Evidence codes: ISO sequence orthology

Genes annotated directly (1):
- Sgsm3 (small G protein signaling modulator 3): ISO from OMIM; ISO from ClinVar PMID:25741868
